GO term: regulation of transcription by glucose
Species: Candida albicans SC5314
Database: Gene Ontology annotations
Description: Any process involving glucose that modulates the frequency, rate or extent or transcription.
Identifier: GO:0046015
Parent terms: is a regulation of DNA-templated transcription
Child terms with annotated genes: regulation of transcription from RNA polymerase II promoter by glucose (2); negative regulation of transcription by glucose (2)
Aspect: biological process
Evidence codes: IBA biological aspect of ancestor

Genes annotated directly (1):
- RRP8 (25S rRNA (adenine645-N1)-methyltransferase): involved in, IBA

Further genes annotated to more specific terms (2):
MIG1, MIG2
